limb bud formation
Gallus gallus, Gene Ontology annotations

The process pertaining to the initial formation of a limb bud from unspecified parts. This process begins with the formation of a local condensation of mesenchyme cells within the prospective limb field, and ends when a limb bud is recognizable.

Identifier: GO:0060174
Synonyms: limb formation; limbbud formation
Parent terms: is a anatomical structure formation involved in morphogenesis; part of limb morphogenesis
Aspect: biological process
Evidence codes: IEA electronic annotation; IMP mutant phenotype; TAS traceable author statement

Genes annotated directly (6):
- SOX9 (SRY-box 9): involved in, IEA
- PLXNA2 (plexin A2): involved in, IEA
- TBX5 (T-box 5): involved in, IMP PMID:12736216
- HAND2 (heart and neural crest derivatives expressed 2): involved in, IMP PMID:10769237
- FGF8 (fibroblast growth factor 8): involved in, TAS PMID:11290326
- SEMA3C (semaphorin 3C): involved in, IEA
